# Reduced hair sulfur content

Organism: Homo sapiens
Source: Human Phenotype Ontology gene annotations

Abnormally low amount of sulfur in hair.

Genes with this phenotype in their diseases (1):
- RNF113A (ring finger protein 113A): trichothiodystrophy 5, nonphotosensitive (OMIM:300953, 2/2)

Identifier: HP:0034425
Synonyms: Hair sulfur content reduced; Hair sulphur content reduced
Parent terms: is a Abnormal hairshaft morphology
